prostaglandin-I synthase activity
Homo sapiens, Gene Ontology annotations

Catalysis of the reaction: prostaglandin H(2) = prostaglandin I(2).

Identifier: GO:0008116
Parent terms: is a intramolecular oxidoreductase activity
Aspect: molecular function
Evidence codes: EXP inferred from experiment; IBA biological aspect of ancestor; IDA direct assay; IEA electronic annotation; TAS traceable author statement

Genes annotated directly (1):
- PTGIS (prostaglandin I2 synthase): enables, IDA PMID:15115769; EXP PMID:18032380; IDA (has output prostaglandin I2) PMID:20122998; IDA (has output prostaglandin I2) PMID:21296955; 4 more
